Organism: Homo sapiens
Source: Enrichr library BioPlex 2017
Set type: proteins that physically interact with the named protein or belong to its complex
Resource: http://bioplex.hms.harvard.edu/

Genes (12):
- CACNG5 (calcium voltage-gated channel auxiliary subunit gamma 5)
- CLEC11A (C-type lectin domain containing 11A)
- DHX32 (DEAH-box helicase 32 (putative))
- KCTD17 (potassium channel tetramerization domain containing 17)
- LTBR (lymphotoxin beta receptor)
- MRPL12 (mitochondrial ribosomal protein L12)
- NELL1 (neural EGFL like 1)
- NELL2 (neural EGFL like 2)
- NFKBIA (NFKB inhibitor alpha)
- PPP6R2 (protein phosphatase 6 regulatory subunit 2)
- TRIM10 (tripartite motif containing 10)
- VWCE (von Willebrand factor C and EGF domains)

Gene set: POLRMT
